yohimbine
Homo sapiens, DrugCentral

Targets (24):
- DRD3 (dopamine receptor D3): pKi 5.604; gpcr
- CYP2D6 (cytochrome P450 family 2 subfamily D member 6 (gene/pseudogene)): pIC50 5.692; enzyme
- HTR1D (5-hydroxytryptamine receptor 1D): antagonist; pKi 7.7; gpcr
- HTR5A (5-hydroxytryptamine receptor 5A): antagonist; pKi 5.3; gpcr
- HTR1E (5-hydroxytryptamine receptor 1E): antagonist; pKi 5.9; gpcr
- SCN1A (sodium voltage-gated channel alpha subunit 1): pIC50 4.48; ion channel
- ADRA2B (adrenoceptor alpha 2B): antagonist; mechanism of action; pKi 8.7; gpcr
- ADRA2A (adrenoceptor alpha 2A): antagonist; mechanism of action; pKi 9.38; gpcr
- DRD2 (dopamine receptor D2): pKi 6.163; gpcr
- HTR1A (5-hydroxytryptamine receptor 1A): antagonist; pKi 7.3; gpcr
- ADORA3 (adenosine A3 receptor): pIC50 7.02; gpcr
- HTR2B (5-hydroxytryptamine receptor 2B): antagonist; pKi 7.9; gpcr
- ADRA1B (adrenoceptor alpha 1B): pKi 8.96; gpcr
- ADRA2C (adrenoceptor alpha 2C): antagonist; mechanism of action; pKi 9.3; gpcr
- CDC25A (cell division cycle 25A): pIC50 4.65; enzyme
- SCN3A (sodium voltage-gated channel alpha subunit 3): pIC50 4.48; ion channel
- HTR6 (5-hydroxytryptamine receptor 6): pKi 6.106; gpcr
- HTR1F (5-hydroxytryptamine receptor 1F): antagonist; pKi 7; gpcr
- SCN2A (sodium voltage-gated channel alpha subunit 2): pIC50 4.48; ion channel
- HTR7 (5-hydroxytryptamine receptor 7): antagonist; pKi 5.6; gpcr
- TOP1 (DNA topoisomerase I): pIC50 4.52; enzyme
- HTR1B (5-hydroxytryptamine receptor 1B): antagonist; pKi 7.6; gpcr
- ADRA1D (adrenoceptor alpha 1D): pKi 8.8; gpcr
- ADRA1A (adrenoceptor alpha 1A): pKd 6.4; gpcr
